hsa-miR-4436b-3p
Homo sapiens, Harmonizome dataset TargetScan Predicted Conserved microRNA Targets

Link: http://www.targetscan.org/cgi-bin/targetscan/vert_70/targetscan.cgi?mirg=hsa-miR-4436b-3p
Set type: microRNA
Association: target gene-microRNA associations predicted using conserved miRNA seed sequences
Measurement: association by computational motif search

Genes (326):
TRA2B, SSR1, HNRNPR, MEF2A, SOCS4, GPR85, JUND, NCBP3, RTKN, SLC37A1, PTPRD, C8orf58, KIAA0513, COL5A3, TBX21, ATOSB, FOXJ3, SLC2A4RG, CCL22, SMARCC2, ORAI3, GFAP, GABRB2, ZNF24, PIMREG,
USP7, ST3GAL5, SERTM1, CACNA2D2, NAMPT, NFYA, CBLN3, DEDD2, ZFP91, ST7L, PEG10, SLC2A13, GNS, BCORL1, TNFAIP3, SMARCD1, ABCE1, EFCAB12, C6orf89, MAPK10, PARP6, YTHDF3, LIMA1, TMEM217, TENT4A,
AZIN2, MAN2A2, KCTD21, TLN2, PLCG1, CAPN6, LHFPL4, SH3GL2, SEMA4G, CDIN1, SERF2, MCIDAS, MDN1, KCNJ6, CGGBP1, PEA15, BPTF, SDC3, IRAG1, ADIPOR2, SUSD5, DCX, NFYC, PHB1, NAB2,
ITCH, GGA3, KBTBD2, STRN, LINC02874, DOC2A, SEPTIN3, CHD6, STIMATE, ARMH3, GPR179, CLASP1, KCNIP4, CALB2, ATG9A, NCAM2, VCL, DAPP1, RUNX1T1, KLHL14, OPCML, TTC19, INTS3, PECAM1, NDUFB9,
RRP36, DCP1A, NCKAP5L, UBE2R2, NABP1, STK32B, CHRDL1, SYT2, ZBTB8A, AHCYL2, DHDDS, FNDC3B, LGI3, RPL13A, DIP2C, KPNA6, VAPB, RTL9, NRIP3, KLF12, ARHGEF4, KCNK3, DNAJC14, CPT1B, FOXN3,
MOCS1, STAC2, PLD2, SLC6A17, SOX10, ADAMTS4, SEMA4F, ISM2, TDRD10, CIC, FNBP1, ARID3B, ARFIP2, CTNND1, NEURL1, SLC22A8, LRRC55, BAZ2A, COPS2, RARG, SYTL1, KCNJ12, CUX2, OSBPL7, DNAJB12,
PSAP, SLC31A1, CUX1, CTSC, CTDNEP1, ACACA, MTDH, ACTR1A, STK38L, GGCX, IFIT2, SUV39H1, DGKZ, ARPC5, CNIH2, DDX42, TRAF1, ZBTB43, MTMR9, GNB2, CLCN5, GAS7, MXD3, MLXIPL, LDLRAP1,
STK35, STIP1, EPDR1, ACVRL1, PPP6C, VANGL1, SMG5, CTSH, TMEM132A, FGF14, TSPAN9, DCHS1, SNX8, FAM53C, RHBDL3, LMX1B, WSCD2, CADM3, SV2A, LPGAT1, CDK18, BCL2L2, KCNH2, ATXN7L3B, UBE2H,
SECISBP2L, BSN, TLCD5, PARVA, CCDC50, RELT, MBD6, TMEM127, ARRDC1, NCOA5, MDGA2, SLC2A1, LIFR, CHST3, GEMIN8, ANKRD23, NACC1, MAP3K9, MAP4, KCMF1, CLLU1, ZFYVE27, TRIM29, OTX1, NDEL1,
SCNM1, RHOV, TNFAIP8L2-SCNM1, MYOG, KMT2D, SRRM4, TEX261, FOXO4, SUSD6, RIMS1, TENT5A, HRCT1, MYO6, CDC42EP4, ANAPC7, FBXO41, TXLNA, TTC39A, KIRREL1, SLC25A44, NR1H2, MTHFR, FSCN1, STIM1, GLIS2,
ADAMTS10, NICN1, MPZ, SCMH1, CELF3, GNAT1, CNTNAP1, ZC3H12A, VEZF1, TRAF4, GNAI2, NUFIP2, PGP, BCL2L1, NECTIN4, HEPACAM, SLIT1, PSD4, RHOBTB2, DNAJA3, RIC3, SCN2B, CD47, ITGAL, SOCS7,
AMOT, AGO1, B4GALT5, ZNF282, MAVS, LZTS1, KCNQ3, DCLRE1B, STK40, ZYG11B, SEPTIN6, TMEM132E, ALPK3, TTBK1, CHAC1, AAK1, ARFGEF2, BCL7A, CC2D1B, RGMA, UNK, TMEM201, NEUROD2, RC3H1, NSD1,
KIF21B, CNNM4, SZRD1, NPTXR, VPS13D, PRPH2, NDOR1, NOS1, GPD1, ZDHHC9, RIMS3, SRF, POU2F1, SLC24A2, NFAM1, TFCP2L1, CYB561D1, MTMR3, IFFO2, SEPTIN9, FZD4, NDST1, VPS53, SBK1, FMNL3,
ANKFY1
